# GOBP_FIBROBLAST_ACTIVATION

Organism: Mus musculus
Source: MSigDB 2026.2.Mm, GO biological process

fibroblast activation

Members (26):
Acta2 Cygb Ddr2 Dgat1 Fabp1 Fam114a1 Fgfr1 Gclc Gclm Gsk3b Il17a Il17ra Lep Mdm2 Mrtfa Myb Myocd Nr1d1 Pdgfb Pdgfrb Rgcc Rps6ka1 Smo Ugt1a1 Ulk3
Zeb2

Exact source: GO:0072537
